# high-affinity IgG receptor activity

Organism: Mus musculus
Source: Gene Ontology annotations
Aspect: molecular function
Evidence codes: IEA electronic annotation; ISO sequence orthology

Combining with high affinity with an immunoglobulin of an IgG isotype via the Fc region, and transmitting the signal from one side of the membrane to the other to initiate a change in cell activity.

Genes annotated directly (1):
- Fcgr1 (Fc receptor, IgG, high affinity I): enables, IEA; ISO

Identifier: GO:0019771
Synonyms: high affinity IgG receptor activity
Parent terms: is a IgG receptor activity
